Organism: Homo sapiens
Source: Enrichr library PFOCR Pathways 2023
Set type: genes read from a pathway figure of a published paper
Resource: https://pfocr.wikipathways.org/

Genes (19):
- C1S (complement C1s)
- C1S1
- C1S2
- C2 (complement C2)
- C5 (complement C5)
- F10 (coagulation factor X)
- F11 (coagulation factor XI)
- F12 (coagulation factor XII)
- F2 (coagulation factor II, thrombin)
- F3 (coagulation factor III, tissue factor)
- F5 (coagulation factor V)
- F7 (coagulation factor VII)
- F8 (coagulation factor VIII)
- F9 (coagulation factor IX)
- PROC (protein C, inactivator of coagulation factors Va and VIIIa)
- PROS1 (protein S)
- TCN1 (transcobalamin 1)
- THBD (thrombomodulin)
- VWF (von Willebrand factor)

Gene set: PMC4199593 F5
Study: PMC4199593
